Organism: Arabidopsis thaliana
Source: Gene Ontology annotations
Aspect: molecular function
Evidence codes: IBA biological aspect of ancestor; IDA direct assay; IEA electronic annotation; ISS sequence or structural similarity

Genes annotated directly (5):
- ADK: enables, IDA PMID:15618410; IEA; IBA
- AT5G35170: enables, IDA PMID:18162585; IEA; IBA
- AAK6 (P-loop containing nucleoside triphosphate hydrolases superfamily protein): enables, IDA PMID:23121860; IEA; IBA
- AT3G60961 (P-loop containing nucleoside triphosphate hydrolases superfamily protein): enables, IEA
- AMK2: enables, IDA PMID:18162585; IEA; IBA

Genes annotated directly: enables, IEA; ISS; IBA (4):
- ADK1
- AT3G01820 (P-loop containing nucleoside triphosphate hydrolases superfamily protein)
- AT2G39270 (P-loop containing nucleoside triphosphate hydrolases superfamily protein)
- AT5G50370

GO term: AMP kinase activity
Catalysis of the reaction: ATP + AMP = 2 ADP.
Identifier: GO:0004017
Synonyms: adenylate kinase activity
Parent terms: is a nucleoside monophosphate kinase activity
